# epinephrine binding

Organism: Homo sapiens
Source: Gene Ontology annotations
Aspect: molecular function
Evidence codes: IBA biological aspect of ancestor; IDA direct assay; IEA electronic annotation

Binding to epinephrine, a hormone produced by the medulla of the adrenal glands that increases heart activity, improves the power and prolongs the action of muscles, and increases the rate and depth of breathing. It is synthesized by the methylation of norepinephrine.

Genes annotated directly (6):
- ADRA2C (adrenoceptor alpha 2C): enables, IDA PMID:17215105; IBA; IEA
- RNLS (renalase, FAD dependent amine oxidase): enables, IDA PMID:23964689
- ADRA2B (adrenoceptor alpha 2B): enables, IDA PMID:17215105; IBA; IEA
- ADRA2A (adrenoceptor alpha 2A): enables, IDA PMID:10948191; IDA PMID:2823383; IBA
- DRD4 (dopamine receptor D4): enables, IDA PMID:9003072
- ADRB3 (adrenoceptor beta 3): enables, IBA; IEA

Identifier: GO:0051379
Synonyms: adrenaline binding
Parent terms: is a hormone binding; is a cation binding; is a catecholamine binding
